Organism: Homo sapiens
Source: Enrichr library GeDiPNet 2023
Set type: genes associated with a disease
Resource: http://gedipnet.bicnirrh.res.in/

Genes (142):
ABCA12, AHSG, ALDH3A2, ALOX12B, ALOXE3, ANOS1, AP1S1, ARSL, BLM, BRAF, CARD14, CARMIL2, CCDC141, CCDST, CERS3, CHD7, CHKB, CLDN1, COL4A5, COL7A1, CSTA, CYP4F22, DCC, DNAJC21, DOLK,
DUSP6, EBP, EFL1, ELOVL4, EMD, ERCC2, ERCC3, FEZF1, FGF17, FGF8, FGFR1, FHL1, FLG, FLRT3, GBA1, GINS1, GJB2, GJB6, GTF2E2, GTF2H5, HESX1, HRAS, HS6ST1, IL17RD, IL2RB,
ITGB6, KISS1R, KRAS, KRT1, KRT14, KRT16, KRT17, KRT2, KRT6A, KRT6B, LIPN, LMNA, MAP2K1, MAP2K2, MBTPS2, MPDU1, MPLKIP, MSMO1, MT-CO1, MT-CO2, MT-CO3, MT-ND1, MT-ND4, MT-ND5, MT-ND6,
MT-TF, MT-TH, MT-TL1, MT-TQ, MT-TS1, MT-TS2, MT-TW, NEK9, NIPAL4, NLRP3, NOD2, NRAS, NSMF, ORAI1, PEX1, PEX10, PEX11B, PEX12, PEX13, PEX14, PEX16, PEX19, PEX2, PEX26, PEX3,
PEX5, PEX6, PEX7, PHGDH, PHYH, PIGL, PNPLA1, POMP, PROK2, PROKR2, PSAT1, RNF113A, SBDS, SDR9C7, SEMA3A, SGPL1, SLC27A4, SLC29A3, SLURP1, SNAP29, SNHG31, SOX10, SPRY4, SRD5A3, SRP54,
ST14, STIM1, STS, SULT2B1, SUMF1, SUPV3L1, SYNE1, SYNE2, TACR3, TARS1, TGM1, TGM5, TMEM43, TMPRSS6, VIPAS39, VPS33B, WDR11

Gene set: Ichthyosis
